# ZNF19 (zinc finger protein 19)

Organism: Homo sapiens
Source: TransmiR v3, ChIP-seq

Level 1: binding at a predicted promoter (1):
hsa-mir-12136

Level 2: binding at a promoter supported by high-throughput data (1):
hsa-mir-6866
